Organism: Homo sapiens
Source: miEAA, miRPathDB WikiPathways mature

microRNAs (40):
- hsa-let-7a-3p
- hsa-let-7g-3p
- hsa-miR-124-3p
- hsa-miR-1246
- hsa-miR-135a-5p
- hsa-miR-135b-5p
- hsa-miR-140-5p
- hsa-miR-141-3p
- hsa-miR-1471
- hsa-miR-148a-3p
- hsa-miR-152-3p
- hsa-miR-199a-5p
- hsa-miR-200a-3p
- hsa-miR-200b-3p
- hsa-miR-200c-3p
- hsa-miR-2861
- hsa-miR-3162-3p
- hsa-miR-33a-5p
- hsa-miR-33b-5p
- hsa-miR-34a-3p
- hsa-miR-34c-3p
- hsa-miR-34c-5p
- hsa-miR-4281
- hsa-miR-429
- hsa-miR-451a
- hsa-miR-4720-3p
- hsa-miR-4764-3p
- hsa-miR-4804-3p
- hsa-miR-511-3p
- hsa-miR-5189-3p
- hsa-miR-574-3p
- hsa-miR-574-5p
- hsa-miR-601
- hsa-miR-629-5p
- hsa-miR-6818-5p
- hsa-miR-6839-3p
- hsa-miR-6867-5p
- hsa-miR-885-5p
- hsa-miR-892b
- hsa-miR-98-3p

microRNA set: Ectoderm Differentiation
